# Attention Deficit Disorder with Hyperactivity

Organism: Homo sapiens
Source: Comparative Toxicogenomics Database

Marker or mechanism genes (22):
- ADGRL3 (adhesion G protein-coupled receptor L3): PMID 22405201
- AS3MT (arsenite methyltransferase): PMID 25461954
- CALY (calcyon neuron specific vesicular protein): PMID 30753204
- CHRNA4 (cholinergic receptor nicotinic alpha 4 subunit): PMID 21748252
- CHRNB2 (cholinergic receptor nicotinic beta 2 subunit): PMID 21748252
- CIC (capicua transcriptional repressor): PMID 28288114
- CNR1 (cannabinoid receptor 1): PMID 22034972
- COMT (catechol-O-methyltransferase): PMID 10490706
- DRD2 (dopamine receptor D2): PMID 17671965
- DRD4 (dopamine receptor D4): PMID 14699430, 14699433, 17671965, 29054088
- DRD5 (dopamine receptor D5): PMID 14699430, 14732906
- FGD1 (FYVE, RhoGEF and PH domain containing 1): PMID 15809997
- GIT1 (GIT ArfGAP 1): PMID 21499268
- GRM1 (glutamate metabotropic receptor 1): PMID 22138692
- GRM5 (glutamate metabotropic receptor 5): PMID 19546859, 22138692
- GRM7 (glutamate metabotropic receptor 7): PMID 22138692
- GRM8 (glutamate metabotropic receptor 8): PMID 22138692
- PTPRD (protein tyrosine phosphatase receptor type D): PMID 19546859
- SLC6A3 (solute carrier family 6 member 3): PMID 12699766, 15059031, 19120712, 22034972
- STS (steroid sulfatase): PMID 18413370
- TACR1 (tachykinin receptor 1): PMID 19204064
- TPH2 (tryptophan hydroxylase 2): OMIM 613003

Identifier: MESH:D001289
